Factor: dwg (deformed wings)
Species: Drosophila melanogaster
Database: ChIP-Atlas target genes
Method: ChIP-seq peaks within 1 kb of the transcription start site, averaged over public experiments; at most 1,000 genes are listed

Genes ranked by mean peak score (703):
CG8611, Top1, vig, mRpS11, Ns1, mago, Tmtc3, Hr96, EMC6, Nadk2, Cyfip, Fkbp39, Spt20, IntS14, CG5080, Ilk, Trmt112, eIF3b, Patronin, CG33230, CG13926, ABCB7, CG12134, Sos, CG16888,
ORY, mRpS14, Naa15-16, CG32533, trc, CG32221, RpL7-like, JhI-21, CG34164, RpS20, CG17271, Srp54k, Gen, Cad87A, CG31211, Tbp, BaraC, CG10307, Not1, Nt5c, milt, brm, Arl1, CG8728, CG30380,
CG30379, Ostgamma, Mettl14, plx, Rab23, MME1, CG31908, CG14561, brun, CG2614, CG31522, CG7289, CG15362, Der-1, CG3408, CG10543, Tmem18, Dyb, DUBAI, CG9667, Arl8, Nab2, BRWD3, CG9044, orb,
Cdc16, CG6686, CG34163, CG10428, Rfx, msl-1, CG10336, Fbxo42, CG3045, form3, Cpr65Ec, gem, CG46319, RIOK1, CG7339, Ugt316A1, Sfxn2, CG31388, Mt2, CG6712, GluProRS, AP-1sigma, VhaM9.7-b, COX8, Ppt2,
Wdr33, CG2182, RagA-B, CG11970, Fitm, AlaRS-m, msk, Arp3, Nnk, park, Targ3, lectin-24Db, Tbcc, ZnT86D, CG3609, CG15390, Atxn7, Phf5a, CG31638, yata, ATPsyngamma, PIG-M, NC2alpha, CG42381, CG42380,
CG42379, CG2811, pit, eRF1, Rbbp5, CG6766, p53, CG5359, LRR, Coq9, CG30496, Tfb5, SelT, Rtnl1, CG31917, boca, Vps13, Rpe, caly, Lipt1, CG44242, CG42837, mRpL35, Mitofilin, TTLL15,
CG14693, Lamtor2, CG30120, RpS5a, Chchd2, Pex11, CG8320, CG8314, SerT, PIG-Z, CG45069, Cdk2, spn-A, Rpp14b, Rpp14a, CG7950, rig, maf-S, CG11110, CG43367, spict, CG5776, OXA1L, mRpS35, eIF3i,
Scox, Polr1C, M1BP, CG8202, brn, Xpac, shg, cpa, Spt, CG8243, mRpL24, betaggt-I, Grip71, Faf2, PyK, Polr3F, mRpS34, Pgant6, CG6153, CCT4, CG10383, CG10338, Pgant35A, eRF3, SC35,
CG42727, CG42726, superdeath, Alg13, PICK1, IFT43, PAPLA1, tos, Mst36Fa, CG31751, CG4611, CG10674, egg, Lcp9, CG3594, COX7A, Arl2, Lerp, IntS12, CG8237, nbs, defl, ImpE3, CG2747, CG10903,
pch2, mRpS18A, CG31460, pelo, hoip, Rbsn-5, Charon, CG4887, Pfdn2, Noc1, NitFhit, CG5382, rswl, Prp19, nom, CG12818, Bruce, jet, Jon25Biii, Tom70, Cdc6, CG31759, CG17698, trem, idc,
CG4854, CG4424, aurA, CG3281, Vps2, Exo84, CG32069, Blos2, DhpD, ND-75, CG1632, CIA30, CG7601, Usp47, DnaJ-1, unc-45, CG11035, Tcs5, CHMP2B, Gk1, CG13876, Cul3, SuUR, CG45101, CG32075,
mRpS33, Rpt3R, Alg12, Tti1, CG10341, CG6321, Fadd, CG5704, CG14881, PAN2, AIMP1, RpL34a, PIG-P, Tcs6, TyrRS-m, CG3589, hts, Rh4, CG9951, Prosalpha3, phu, CG16779, CG17806, Surf4, CG31301,
CG8159, DppIII, COX7AL, PNKP, Gdap1, Dhrs4, Sld5, Ak1, CG14543, Ced-12, Targ1, mTerf5, Non3, CG4238, Hacd1, Hpf1, CG12581, Crag, CG12659, CG3760, CG30427, CG4896, CG31441, CG17721, Dci,
l(2)k01209, cnk, ranshi, Vha55, Snx3, CG43711, px, CG11362, Sec61alpha, Daxx, Parg, Mnt, Rh5, alpha-Man-IIb, CG7352, Trmt61, CG3420, Trs33, Tmtc4, CG1764, CG1622, RpL18A, MESR4, pirk, CG42363,
CG42362, dco, CG6180, CG15484, zyd, sowah, barc, Gga, Aef1, Ssl1, Chro, Plap, CG31922, sgll, CG2993, mad2, D19B, CG43293, CG2017, Sfmbt, CG5439, CG43925, nocte, CG2889, syd,
sky, Srp9, CG43739, CG42365, CG42364, Fcp1, CG3511, ro, T48, CG13896, LysB, CG7987, CG44094, RpL3, CG6693, mRpL47, Kdm3, CG8176, CG7728, CG6664, Pif1B, Pif1A, Sans, SCCRO3, PhKgamma,
CG5541, mtSSB, JYalpha, Ubi-p63E, CG4619, Datp, Fhos, DEF8, ema, RhoGAP71E, CG8010, CG7656, hppy, larp, gry, CG32276, mRpL11, HtrA2, ERR, Atg18a, CG6878, Sar1, mus301, l(2)gd1, ebi,
Reps, Setx, AP-2alpha, tral, sti, CG30020, Sirt2, CG4360, Lar, crc, CG46314, CG31253, CG31131, cmet, cana, InR, NTPase, Zaf1, CG14711, pre-mod(mdg4)-Y, pre-mod(mdg4)-X, pre-mod(mdg4)-W, pre-mod(mdg4)-V, pre-mod(mdg4)-U, pre-mod(mdg4)-E,
pre-mod(mdg4)-C, pre-mod(mdg4)-AE, pre-mod(mdg4)-AD, pre-mod(mdg4)-AB, CG43658, SteXh:CG42398, Maf1, CG3638, upSET, Nprl3, PDCD-5, MED10, Hsc20, Ip6k, ush, htk, NLaz, MsrA, Sur, CG12054, CG10600, CG43693, pasi2, Tpst, CG46311,
CG2519, CG2321, CG2006, Aduk, dgt3, ClpX, ACOX1, CG3358, His1:CG33813, His1:CG31617, N, tup, srw, Hakai, CG4849, CG1316, CG11583, Svil, PAN3, CG32486, RabGGTa, CG7878, pre-mod(mdg4)-O, pre-mod(mdg4)-N, pre-mod(mdg4)-AA,
nudE, Cpsf160, CG6707, CG46387, Asx, Jheh2, Hsp70Ba, CG8461, CG6254, CG11050, CG14448, vsg, aux, SH3PX1, Opbp, CG31516, Jon99Cii, wde, coro, ScpX, RpS3, Pka-C1, CG17597, CG12935, ATPsynO,
sturkopf, Herc4, CG9135, CG33170, CG33169, CG15011, CG1309, His4:CG33909, His4:CG33905, His4:CG33903, His4:CG33901, His4:CG33889, His4:CG33887, His4:CG33885, His4:CG33883, His4:CG31611, His3:CG33866, His3:CG33863, His3:CG33860, His3:CG33857, His3:CG33854, His3:CG33851, His3:CG33848, His3:CG33845, His3:CG33842,
His3:CG33839, His3:CG33836, His3:CG33833, His3:CG33830, His3:CG33827, His3:CG33824, His3:CG33821, His3:CG33818, His3:CG33815, His3:CG33812, His3:CG33809, His3:CG33806, His3:CG33803, His3:CG31613, His2B:CG33904, His2B:CG33898, His2B:CG33896, His2B:CG33894, His2B:CG33892, His2B:CG33890, His2B:CG33868, Sgsh, nemy, glo, COX5A,
CG44774, CG44001, CG44000, CG33995, CG31650, zf30C, lig, eIF4A, dpr16, chic, RpL22, Rap1, RanGAP, Nf-YA, Hs2st, Ets97D, Srg3, CG17977, CG1354, Bet3, ATPsynC, nrv2, bys, RpS6, RpL17,
CycH, CG7407, mIF2, TRAM, RpS23, Phm, Pask, CG1965, CG1105, Hmbs, fzy, cni, Sry-delta, CG2211, Sym, Madm, CG4293, Appl, Tim10, Ppcdc, CG42497, CG42496, ssh, mRpL13, Spc105R,
Nmnat, CG10602, HmgZ, RpS10a, MCU, CG7156, 14-3-3epsilon, nxf4, lilli, Ufd1, NaPi-III, Muc30E, CG9380, pkaap, nej, crp, Vps36, Scgbeta, Liprin-beta, Gnf1, Fas1, CG17202, Ccdc114, fs(1)h, alien,
Try29F, TER94, ND-B15, DIP-iota, CG6040, CG34345, CG18661, CG10151, CASK, His2B:CG33910, His2B:CG33908, His2B:CG33906, His2B:CG33902, His2B:CG33900, His2B:CG33888, His2B:CG33886, His2B:CG33884, His2B:CG33880, His2B:CG33878, His2B:CG33870, His2B:CG17949, His1:CG33864, His1:CG33849, His1:CG33846, His1:CG33843,
His1:CG33840, His1:CG33837, His1:CG33801, retm, frj, RabGGTb, Sbat, Prx6a, Mitf, CG30015, Jon99Ci, tara, lace, bcd, l(2)05714, CG14043, Aps, Task6, His2A:CG33829, His2A:CG33826, His2A:CG33823, His2A:CG33820, His2A:CG33817, His2A:CG33814, His2A:CG33808,
His2A:CG31618, His1:CG33804, CG42788
